Regulator: SUPT5H (SPT5 homolog, DSIF elongation factor subunit)
Organism: Homo sapiens
Source: RegNetwork

Targets (21):
- C9orf78 (chromosome 9 open reading frame 78)
- CDK9 (cyclin dependent kinase 9)
- DBN1 (drebrin 1)
- DCAF6 (DDB1 and CUL4 associated factor 6)
- GTF3C1 (general transcription factor IIIC subunit 1)
- H2AX (H2A.X variant histone)
- HTATSF1 (HIV-1 Tat specific factor 1)
- IK (IK cytokine)
- PHYHIP (phytanoyl-CoA 2-hydroxylase interacting protein)
- PIN1 (peptidylprolyl cis/trans isomerase, NIMA-interacting 1)
- PNO1 (partner of NOB1 homolog)
- POLR2A (RNA polymerase II subunit A)
- PPIA (peptidylprolyl isomerase A)
- PPP2R2D (protein phosphatase 2 regulatory subunit Bdelta)
- PRMT1 (protein arginine methyltransferase 1)
- PRMT5 (protein arginine methyltransferase 5)
- SAP30BP (SAP30 binding protein)
- SUPT4H1 (SPT4 homolog, DSIF elongation factor subunit)
- SUPT5H (SPT5 homolog, DSIF elongation factor subunit)
- XRCC5 (X-ray repair cross complementing 5)
- ZFYVE9 (zinc finger FYVE-type containing 9)
